# Lipase, N-terminal

Organism: Homo sapiens
Source: Harmonizome dataset InterPro Predicted Protein Domain Annotations
Set type: protein domain
Association: protein-protein domain associations by sequence similarity to domain signatures
Measurement: association by computational motif search

Genes (10):
- PNLIPRP1 (pancreatic lipase related protein 1)
- PLA1A (phospholipase A1 member A)
- LIPC (lipase C, hepatic type)
- LPL (lipoprotein lipase)
- PNLIPRP3 (pancreatic lipase related protein 3)
- LIPG (lipase G, endothelial type)
- LIPI (lipase I)
- PNLIPRP2 (pancreatic lipase related protein 2 (gene/pseudogene))
- LIPH (lipase H)
- PNLIP (pancreatic lipase)

Link: https://www.ebi.ac.uk/interpro/entry/IPR013818
